chromosomal region
Drosophila melanogaster, Gene Ontology annotations

Any subdivision of a chromosome along its length.

Identifier: GO:0098687
Synonyms: chromosome region
Parent terms: is a cellular anatomical structure; part of chromosome
Child terms with annotated genes: chromosome, centromeric region (103); chromosome, telomeric region (29); polytene chromosome puff (41); polytene chromosome band (30); polytene chromosome interband (42); chromosome, centromeric core domain (1)
Aspect: cellular component
Evidence codes: IEA electronic annotation

Genes annotated directly: located in, IEA (4):
- Rbp4 (RNA-binding protein 4)
- Rb97D (Ribonuclear protein at 97D)
- trx (trithorax)
- trr (trithorax-related)

Further genes annotated to more specific terms (210):
vig, PPP4R2r, Mlf, Mps1, Klp59C, Incenp, Bub1, Dred, prod, Orc2, His2A:CG33823, scf, Dhc64C, Rcd5, Boh1, Gug, His3.3A, Cenp-C, rod, Hrb87F, REG, Mis12, Hsp83, BubR1, Spps,
mu2, Polr2A, mod(mdg4), Noa36, Rif1, Nnf1a, cid, HP1b, HP1e, mei-S332, Polr2D, Cap-D2, HP6, HDAC1, Kmn2, G9a, His2A:CG33841, His3.3B, rad50, HipHop, lwr, Su(var)205, His2A:CG33850, fzy, polo,
cal1, Nipped-A, His2A:CG33865, His2A:CG33814, Spindly, Asciz, yem, ms(3)K81, His2A:CG33820, NSD, Kebab, ver, ADD1, Oxp, coil, Chro, JIL-1, Trl, ash2, Spt6, CG10053, Nup98-96, aurB, borr, Hat1,
Atf-2, Det, His2A:CG33817, tefu, Rad17, Bub3, ddbt, nudE, His2A:CG33835, gpp, BEAF-32, wrd, Chd1, Polr2C, dany, Cap-D3, Klp67A, Ada3, CG1894, CLIP-190, Su(var)3-7, rhi, DCTN1-p150, MBD-R2, XNP,
vig2, cmet, Zw10, Pc, Ssrp, Spc105R, dre4, cav, mof, Utx, His2A:CG31618, Ubx, Nlp, RpL11, Su(var)3-9, Sse, Nup50, SuUR, sunn, Klp10A, Ndf, Sgt1, flfl, nbs, msps,
HP1c, His2A:CG33847, Nnf1b, ord, CG8289, tea, Kmn1, Tip60, Mt2, Mad1, Boh2, RPA2, His2A:CG33829, dgt5, Elba2, Cdk9, Lhr, His2A:CG33832, Sec13, His2A:CG33862, spt4, Mhc, SMC3, Su(Tpl), vtd,
His2A:CG33826, CG42399, lawc, CycT, Lis-1, Spc25, MED17, Sry-beta, SA1, sqd, Hmr, cnc, Cdk12, pho, Sirt1, Marcal1, tHMG1, HP4, His2A:CG33844, Ubi-p5E, Abd-B, z, aust, Sumo, Cp190,
Pep, mam, dgt6, Spt5, His2A:CG33838, CycB, woc, Su(var)2-10, pzg, Rm62, barr, Hrb98DE, Pp4-19C, CG11788, abd-A, Ndc80, Nuf2, nsl1, Adf1, MED26, TH1, Sry-delta, Xpd, Gcn5, solo,
mad2, aurA, Keap1, ssep, Zwilch, chb, tHMG2, moi, His2A:CG33808, Cap-G
